Disease: Acute Otitis Media
Species: Rattus norvegicus
Database: Rat Genome Database disease ontology annotations
Description: Acute inflammation of the MIDDLE EAR including the AUDITORY OSSICLES and the EUSTACHIAN TUBE.
Identifier: DOID:9000955
Parent terms: is a otitis media
Evidence codes: IEP expression pattern; ISO sequence orthology

Genes annotated directly (28):
- Tlr2 (toll-like receptor 2): ISO PMID:28403045
- Dock8 (dedicator of cytokinesis 8): ISO from ClinVar
- Mmp3 (matrix metallopeptidase 3): ISO PMID:21889218
- Ncf2 (neutrophil cytosolic factor 2): ISO PMID:26711468
- Fgf6 (fibroblast growth factor 6): ISO PMID:21889218
- Dstn (destrin, actin depolymerizing factor): ISO PMID:26711468
- Bmp6 (bone morphogenetic protein 6): ISO PMID:21889218
- Fgf3 (fibroblast growth factor 3): ISO PMID:21889218
- Bmp4 (bone morphogenetic protein 4): ISO PMID:21889218
- S100a9 (S100 calcium binding protein A9): ISO PMID:26711468
- Il22 (interleukin 22): disease progression, IEP PMID:27497403
- Fgf10 (fibroblast growth factor 10): ISO PMID:21889218
- Arpc4 (actin related protein 2/3 complex, subunit 4): ISO PMID:26711468
- Fn1 (fibronectin 1): ISO PMID:10453785
- Lcp1 (lymphocyte cytosolic protein 1): ISO PMID:26711468
- Nlrp12 (NLR family, pyrin domain containing 12): ISO from ClinVar PMID:25741868
- Bmp8a (bone morphogenetic protein 8a): ISO PMID:21889218
- Mmp2 (matrix metallopeptidase 2): ISO PMID:21889218
- Cald1 (caldesmon 1): ISO PMID:26711468
- Mapk8 (mitogen-activated protein kinase 8): ISO PMID:21307808
- Bmp1 (bone morphogenetic protein 1): ISO PMID:21889218
- Fgfr1 (Fibroblast growth factor receptor 1): ISO PMID:21889218
- Tlr7 (toll-like receptor 7): sexual dimorphism, ISO PMID:28403045
- Bmp7 (bone morphogenetic protein 7): ISO PMID:21889218
- Mmp9 (matrix metallopeptidase 9): ISO PMID:21889218
- Mbl2 (mannose binding lectin 2): susceptibility, ISO PMID:28403045
- Col3a1 (collagen type III alpha 1 chain): ISO PMID:10453785
- Il17a (interleukin 17A): disease progression, IEP PMID:27497403
